Organism: Mus musculus
Source: MSigDB 2026.2.Mm, Mammalian Phenotype Ontology

Members (10):
- Lat (linker for activation of T cells)
- Zap70 (zeta-chain (TCR) associated protein kinase)
- Bcl11a (BCL11 transcription factor A)
- Ciita (class II transactivator)
- Zbtb7b (zinc finger and BTB domain containing 7B)
- H2-Ab1 (histocompatibility 2, class II antigen A, beta 1)
- Cd4 (CD4 antigen)
- Itpkb (inositol 1,4,5-trisphosphate 3-kinase B)
- Dclre1c (DNA cross-link repair 1C)
- Cd3e (CD3 antigen, epsilon polypeptide)

Gene list: MP_ABSENT_CD4_POSITIVE_ALPHA_BETA_T_CELLS
lack of the set of single-positive T cells that express CD4 on their surface
Exact source: MP:0003790
